Organism: Schizosaccharomyces pombe
Source: PomBase single-locus phenotype annotations

Genes whose perturbation gives this phenotype (1):
- ppc1 (phosphopantothenate-cysteine ligase): ppc1-537 (amino_acid_mutation, Not assayed or wild type, Substance quantification) PMID:23091701

Phenotype: increased cellular 4'-phosphopantothenate level
A cell phenotype observed in the vegetative growth phase of the life cycle in which the amount of 4'-phosphopantothenate measured in a cell is higher than normal.
Identifier: FYPO:0002548
Synonyms: increased cellular 4'-phosphopantothenate level during vegetative growth
Parent terms: is a increased level of substance in cell during vegetative growth
